GOBP_POSITIVE_REGULATION_OF_ANIMAL_ORGAN_MORPHOGENESIS
Homo sapiens, MSigDB 2026.2.Hs, GO biological process

positive regulation of animal organ morphogenesis

Exact source: GO:0110110

Members (18):
BMP2, BMP4, CD34, DKK1, EDN1, GATA3, GATA5, GDNF, MESP1, MSX1, POU5F1, ROBO1, ROBO2, SIX1, SIX4, SOX8, SOX9, STOX1
